Organism: Homo sapiens
Source: Enrichr library Rare Diseases AutoRIF Gene Lists
Set type: genes associated with a disease
Resource: https://amp.pharm.mssm.edu/geneshot/

Genes (10):
- AGA (aspartylglucosaminidase)
- CBS (cystathionine beta-synthase)
- CIT (citron rho-interacting serine/threonine kinase)
- GFAP (glial fibrillary acidic protein)
- HMGCL (3-hydroxy-3-methylglutaryl-CoA lyase)
- MCC (MCC regulator of Wnt signaling pathway)
- MGA (MAX dimerization protein MGA)
- OTC (ornithine transcarbamylase)
- SOD2 (superoxide dismutase 2)
- TNF (tumor necrosis factor)

Gene set: HMG CoA lyase deficiency
